Phenotype: Increased proinsulin:insulin ratio
Species: Homo sapiens
Database: Human Phenotype Ontology gene annotations
Description: An elevated concentration of proinsulin (the prohormone precursor to insulin) to mature insulin in the circulation.
Identifier: HP:0031883
Parent terms: is a Abnormal glucose homeostasis

Genes with this phenotype in their diseases (2):
- PAX6 (paired box 6): aniridia 1 (OMIM:106210)
- WT1 (WT1 transcription factor): aniridia 1 (OMIM:106210)
